Organism: Homo sapiens
Source: Harmonizome dataset PID Pathways
Set type: pathway
Association: protein-pathway associations from curated pathways
Measurement: association by literature curation

Genes (29):
ATM, ATR, BARD1, BRCA1, CCNE1, CDK2, CSTF1, EWSR1, FANCA, FANCC, FANCD2, FANCE, FANCF, FANCG, FANCL, MRE11, NBN, NPM1, PCNA, PRKDC, RAD50, RAD51, RBBP8, TOPBP1, TP53,
UBE2D3, UBE2L3, XRCC5, XRCC6

Set: BARD1 signaling events
Link: http://public.ndexbio.org/#/network/75b04491-618c-11e5-8ac5-06603eb7f303
